coronary artery morphogenesis (GO:0060982)
Mus musculus, miEAA, GO Annotations indirect mature

microRNAs (58):
mmu-miR-541-5p, mmu-miR-106a-5p, mmu-miR-34a-3p, mmu-miR-203-5p, mmu-miR-324-3p, mmu-miR-669m-3p, mmu-miR-150-5p, mmu-miR-466a-3p, mmu-miR-146a-3p, mmu-miR-200a-3p, mmu-miR-17-3p, mmu-miR-33-5p, mmu-miR-20a-5p, mmu-miR-467f, mmu-miR-499-5p, mmu-miR-380-3p, mmu-miR-20b-5p, mmu-miR-434-3p, mmu-miR-126a-3p, mmu-miR-93-5p, mmu-miR-146a-5p, mmu-miR-9-5p, mmu-miR-329-3p, mmu-miR-466i-3p, mmu-miR-140-5p,
mmu-miR-466n-3p, mmu-miR-297b-3p, mmu-miR-16-5p, mmu-miR-15a-5p, mmu-miR-363-3p, mmu-miR-466e-3p, mmu-miR-301b-3p, mmu-miR-425-5p, mmu-miR-466f-3p, mmu-miR-182-5p, mmu-miR-185-5p, mmu-miR-362-3p, mmu-miR-34a-5p, mmu-miR-297a-5p, mmu-miR-29b-3p, mmu-miR-146b-5p, mmu-miR-680, mmu-miR-743a-3p, mmu-miR-122-5p, mmu-miR-690, mmu-miR-34c-5p, mmu-miR-539-3p, mmu-miR-381-3p, mmu-miR-139-5p, mmu-miR-467g,
mmu-miR-335-3p, mmu-miR-743b-3p, mmu-let-7b-5p, mmu-miR-340-5p, mmu-miR-17-5p, mmu-miR-466d-3p, mmu-miR-34b-5p, mmu-miR-1a-3p
